GAD Gene-Disease Associations
Organism: Homo sapiens
Source: Harmonizome
Gene-disease associations curated from genetic association studies

## carcinoma, hepatocellular; hepatitis c; liver neoplasms
disease cluster belonging to disease group cancer (Genetic Association Database)
Genes: MMP1, MMP3, MMP9

## als/amyotrophic lateral sclerosis; progressive muscular atrophy
disease cluster belonging to disease group neurological (Genetic Association Database)
Genes: PVR

## brain neoplasms; glioblastoma; oligodendroglioma
disease cluster belonging to disease group cancer (Genetic Association Database)
Genes: IDH1, TP53

## breast neoplasms; lymphatic metastasis
disease cluster belonging to disease group cancer (Genetic Association Database)
Genes: UBE2I

## ekg, abnormal; brugada syndrome
disease cluster belonging to disease group cardiovascular (Genetic Association Database)
Genes: KCNE1, KCNH2, KCNQ1

## glioblastoma; meningeal neoplasms; meningioma
disease cluster belonging to disease group cancer (Genetic Association Database)
Genes: TERT

## behcet syndrome; thrombosis
disease cluster belonging to disease group immune (Genetic Association Database)
Genes: CPB2, F2, F5, IRF1, MTHFR, SERPINE1

## urologic neoplasms
Genes: ABCB1, CYP3A5, GSTP1, MTHFR, SULT1A1

## polycystic ovary syndrome; pregnancy loss, recurrent
disease cluster belonging to disease group metabolic (Genetic Association Database)
Genes: F2, F5, ITGB3, MTHFR, SERPINE1

## presbycusis; hearing loss
disease cluster belonging to disease group unknown (Genetic Association Database)
Genes: GRHL2, GSTM1, GSTP1, GSTT1, NAT2

## skin neoplasms; sunburn
disease cluster belonging to disease group cancer (Genetic Association Database)
Genes: TP53

## cardiomegaly; myocardial ischemia
disease cluster belonging to disease group cardiovascular (Genetic Association Database)
Genes: RNLS

## hyperandrogenism; obesity; puberty, precocious
disease cluster belonging to disease group metabolic (Genetic Association Database)
Genes: GAD2

## nausea; neutropenia; stomach neoplasms
disease cluster belonging to disease group cancer (Genetic Association Database)
Genes: MTHFR

## brain ischemia; thrombophilia
disease cluster belonging to disease group cardiovascular (Genetic Association Database)
Genes: GP1BA

## heart defects, congenital; hyperhomocysteinemia
disease cluster belonging to disease group cardiovascular (Genetic Association Database)
Genes: MTRR, TCN2

## altitude sickness; chronic disease
disease cluster belonging to disease group unknown (Genetic Association Database)
Genes: ACE, AGT, AGTR1, APOB, GNB3

## frequency of micronucleated lymphocytes
disease cluster belonging to disease group metabolic (Genetic Association Database)
Genes: FOLH1, MTHFR, MTR, MTRR, RFC1, TYMS

## myelofibrosis
A myeloma that is located_in the bone marrow which results_in bone marrow being replaced by fibrous (scar) tissue. (Human Disease Ontology, DOID_4971)
Genes: JAK2

## epilepsy, generalized
Genes: ABCB1, CACNA1H, CLCN2, HCN1, HCN2, SCN2A

## alzheimer disease; alzheimer's disease; amyotrophic lateral sclerosis; multiple system atrophy; nervous system diseases; parkinson disease; polyradiculoneuropathy, chronic inflammatory demyelinating; tauopathies
disease cluster belonging to disease group neurological (Genetic Association Database)
Genes: CST3

## chronic ulcerative colitis; colitis, ulcerative; crohn disease; crohn's disease; inflammatory bowel disease, nos; inflammatory bowel diseases; peripheral vascular diseases
disease cluster belonging to disease group immune (Genetic Association Database)
Genes: MICA

## birth weight; respiratory distress syndrome, newborn
disease cluster belonging to disease group metabolic (Genetic Association Database)
Genes: ABCB1, GSTM1, GSTP1, GSTT1, MBL2, NR3C1

## migraine; migraine with aura
disease cluster belonging to disease group neurological (Genetic Association Database)
Genes: CTLA4, HTR2A, KCNN3, NOS1, SLC6A4

## marijuana abuse
A substance abuse that involves the recurring use of cannabis despite negative consequences. (Human Disease Ontology, DOID_9505)
Genes: ABCB1, ANKFN1, CHST11, CNR1, COMT, UCHL5

## atrophy; peptic ulcer
disease cluster belonging to disease group unknown (Genetic Association Database)
Genes: CYP2C9, IL1B, IL1RN, PTGS2, TNF, UGT1A6

## thrombocythemia
A myeloma and blood platelet disease that is characterized by the presence of high platelet counts in the blood. (Human Disease Ontology, DOID_2228)
Genes: JAK2

## plasmodium falciparum infection
disease cluster belonging to disease group infection (Genetic Association Database)
Genes: HLA-A, HLA-B, HLA-DPB1, HLA-DQA1, HLA-DQB1, HLA-DRB1

## spermatogenesis
The process of formation of spermatozoa, including spermatocytogenesis and spermiogenesis. (Gene Ontology, GO_0007283)
Genes: DAZ1

## reactive arthritis
An arthritis that is an autoimmune disease which develops due to an infection located elsewhere in the body. (Human Disease Ontology, DOID_6196)
Genes: IL10

